Organism: Homo sapiens
Source: Harmonizome dataset CTD Gene-Chemical Interactions
Set type: chemical
Association: gene-chemical associations by manual literature curation
Measurement: association by literature curation

Genes (2):
ATM, NR4A2

Gene set: Paromomycin
An amino cyclitol glycoside that is the 1-O-(2-amino-2-deoxy-alpha-D-glucopyranoside) and the 3-O-(2,6-diamino-2,6-dideoxy-beta-L-idopyranosyl)-beta-D-ribofuranoside of 4,6-diamino-2,3-dihydroxycyclohexane (the 1R,2R,3S,4R,6S diastereoisomer). It is obtained from various Streptomyces species. A broad-spectrum antibiotic, it is used (generally as the sulfate salt) for the treatment of acute and chronic intestinal protozoal infections, but is not effective for extraintestinal protozoal infections. It is also used as a therapeutic against visceral leishmaniasis. (Chemical Entities of Biological Interest Ontology, CHEBI_7934)
Link: http://ctdbase.org/detail.go?type=chem&acc=D010303
